Compound: disopyramide
Species: Homo sapiens
Database: DrugCentral

Targets (9):
- CHRM2 (cholinergic receptor muscarinic 2): gpcr
- KCNH2 (potassium voltage-gated channel subfamily H member 2): pIC50 4.036; ion channel
- HRH1 (histamine receptor H1): pKi 5.569; gpcr
- CHRM3 (cholinergic receptor muscarinic 3): gpcr
- CHRM1 (cholinergic receptor muscarinic 1): gpcr
- SLC22A1 (solute carrier family 22 member 1): pIC50 4.09; transporter
- HCN4 (hyperpolarization activated cyclic nucleotide gated potassium channel 4): pIC50 3.604; ion channel
- SCN5A (sodium voltage-gated channel alpha subunit 5): blocker; mechanism of action; ion channel
- KCNJ5 (potassium inwardly rectifying channel subfamily J member 5): pIC50 4.921; ion channel
